Organism: Canis lupus familiaris
Source: Gene Ontology annotations
Aspect: biological process
Evidence codes: IBA biological aspect of ancestor; IEA electronic annotation

Genes annotated directly (2):
- UQCC4 (ubiquinol-cytochrome c reductase complex assembly factor 4): involved in, IBA; IEA
- BCS1L (BCS1 homolog, ubiquinol-cytochrome c reductase complex chaperone): involved in, IBA; IEA

Genes annotated directly: involved in, IEA (7):
- A0A8I3NSN2
- A0A8I3S1K0
- OCIAD2 (OCIA domain containing 2)
- SLC25A33 (solute carrier family 25 member 33)
- TTC19 (tetratricopeptide repeat domain 19)
- UQCC1 (ubiquinol-cytochrome c reductase complex assembly factor 1)
- UQCC2 (ubiquinol-cytochrome c reductase complex assembly factor 2)

Genes annotated directly: involved in, IEA; IBA (5):
LOC106559685, LOC119877695, LYRM7, UQCC3, UQCC6

GO term: mitochondrial respiratory chain complex III assembly
The aggregation, arrangement and bonding together of a set of components to form the cytochrome bc(1) complex (also known as ubiquinol-cytochrome c reductase), in the mitochondrial inner membrane.
Identifier: GO:0034551
Synonyms: mitochondrial cytochrome bc(1) complex assembly
Parent terms: is a respiratory chain complex III assembly; is a mitochondrial respiratory chain complex assembly
